# Terminal pathway of complement

Organism: Homo sapiens
Source: Harmonizome dataset Reactome Pathways 2024
Set type: pathway
Association: protein-pathway associations from curated pathways
Measurement: association by literature curation

Genes (8):
C5, C6, C7, C8A, C8B, C8G, C9, CLU

Link: https://reactome.org/PathwayBrowser/#/R-HSA-166665
